Organism: Homo sapiens
Source: Harmonizome dataset TISSUES Text-mining Tissue Protein Expression Evidence Scores
Set type: tissue
Association: protein-tissue associations from automated text-mining of biomedical literature
Measurement: association by text-mining

Genes (1644):
APOE, NOS3, AAAS, ACE, EDN1, KNG1, LDLR, SOD2, VCAM1, NPPA, GUCY2C, NPR1, ELN, FBN1, REN, MMP2, MMP9, DECR1, INS, ALB, FN1, CAT, AKT1, FGF2, ICAM1,
CRP, EDNRA, CCL2, APOB, OLR1, LOX, TGFB1, AOC2, PLG, TNF, VWF, DNAH8, CYBA, F3, PDGFB, PTGIR, SPP1, ADRA1B, CALM1, CALM3, CALM2, NOTCH1, HMOX1, ADM, MYH11,
SERPINE1, LPA, UTS2, NOX1, TAGLN, NOX4, JUN, IL1B, ADRA1D, ADRA1A, MYLK, GPX1, PLAT, AGTR1, IL6, SERPINC1, SCARB1, PPARG, GPX4, CAV1, GPX5, TBXA2R, MGAM, PGF, NOS2,
CALD1, VEGFA, PTGS2, SMUG1, IGF1, SELE, F8, AOC3, NPPC, APOA1, TIMP1, SOD3, HBA2, HBA1, ABCA1, COG2, F2, MAPK3, MYOCD, SELP, TIMP2, TNNT2, PLA2G1B, TBXAS1, PCNA,
BGN, PTGIS, CD68, PDGFA, P2RY2, HMGCR, PPP1R12A, EFEMP2, SRC, LPL, SCARB2, CD36, GJA1, MMP1, EDN3, FGF1, ALPL, MGP, ALPP, NDUFB9, ALPG, ADCY2, CASP3, AKR1B1, KDR,
ESR1, FOS, PTGS1, CALCA, GLB1, AGT, CDH5, PPARA, F2R, DCN, THBD, NPPB, GJA4, MPO, RAC1, GJA5, CMA1, RAC3, SMAD2, VCL, PIK3C2A, VASP, CCN2, MYL6, NPR3,
BDKRB1, TPM1, VCAN, MME, FBN2, PLAU, PPP1R14A, GCH1, PDE5A, TAC1, CSN3, SEBOX, ECE1, ABCG1, FLT1, LCAT, AVP, TNFRSF11B, CTH, TNNI3, BMP2, KCNMA1, RUNX2, AGER, CETP,
THBS1, MBTPS1, MMP14, TGFBR2, ELANE, TGFBR1, KLF2, PTH, MAPK14, PXN, PSMC6, PLN, MAPK8, SIRT1, ACTA2, CD34, MFAP2, LIPA, CD44, TNC, NOS1, MMP3, NR3C2, NT5E, BGLAP,
IRS1, PDGFRB, NFKBIA, ATP2A2, HSPA4, CTSS, AHSG, UTS2R, ACE2, SMTN, CSN1S1, CXCL8, RUNX1, PRKG1, PTH1R, FBLN5, TSPO, RNASEH2A, F2RL1, SMAD3, GAPDH, SRF, PF4, INSR, ADRB1,
EDNRB, KL, CCND1, DDAH2, HEY2, DNTT, ANG, PGRMC1, EGR1, DUOX2, DUOX1, GATA2, EMILIN1, MB, MMP12, ROCK2, CYP2J2, TLR4, CALCRL, SDC2, MYH10, CEL, FTH1, PCLAF, SLC8A1,
PPBP, CBS, BAD, ITGAM, ANXA5, TSLIG1, MYLK3, ARHGEF12, FTL, LEP, KCNJ8, JAK2, NANP, HSPD1, HSP90AA1, CD4, PON1, DDAH1, BAX, PTGDS, B3GALT4, FGD1, FGF23, HBEGF, TFPI,
ACTG1, TRPC1, F7, TP53, MLX, TIMP3, TRPC6, SMPD2, COL3A1, CNN1, ACTB, STAT3, SLC24A3, HGD, CCR2, PDE3A, G6PD, PRRC2A, PDLIM1, COMT, SCAI, BMP4, TBX1, HP, PTHLH,
IL10, RGS5, STK11, HIF1A, SAA1, HPR, CXCL16, TIMP4, ESAM, RAMP2, PTPN11, ANXA7, UCP2, COL1A2, PROS1, RPIA, TXNL4B, MTOR, MSX2, CDK2, CDKN1A, MMP13, TGM2, ENPP1, PDE4A,
CDK4, GOT2, SPARC, ROCK1, GSTA4, GSR, CTSD, GSTA1, S1PR2, KCNA10, GNAQ, IGF1R, NPY, GSTA3, FBLN1, GSTA2, SERPIND1, TRPC3, SGCD, KCNJ13, APLNR, SLC2A10, ROCK1P1, ESR2, NF1,
PTPN3, GRHL1, SERPINF2, GUSB, GCG, F5, CYP11B2, IL1A, ADA, JAG1, AEBP1, FGFR1, RAMP1, F9, PDE1A, ANGPT1, DNM2, THBS2, EMILIN2, ENTPD1, DNM1, ATIC, SMAD7, RPS6KB1, MAPK7,
OGT, PDE9A, ITGA2, LRSAM1, APOA2, COL8A1, SOAT1, TF, CACNA1S, NCBP3, LGALS3, NFE2L2, COL18A1, BDKRB2, TLR2, IRAG1, GATA5, CST3, EHMT1, ALDH2, CA2, AMD1, PARP1, SGMS2, NOX5,
MIF, LYVE1, RAMP3, ITGA2B, P2RY6, ARB2A, SOAT2, PLA2G2A, ANGPT2, POMC, ADRB2, CYP7A1, GOT1, SST, NPTXR, CSK, PLA2G7, ODC1, CYBB, RETN, HRH1, S100B, ADO, PLTP, TARS1,
CADM1, LTBP1, PRTN3, MFGE8, ALOX5, ITPR3, YME1L1, MYL12A, HTR1A, TRPC4, EDA, GPANK1, CNGA2, MAP2K1, APOC3, PTCH1, IGFBP4, SLC24A2, CNMD, CRCP, CD40LG, TXN, ACP3, IDUA, ACOT7,
ALDH8A1, FLNB, SCPEP1, PEG10, COL8A2, NR3C1, TGFB2, ITGB3, MMP7, ATP2B1, PROCR, VLDLR, PTEN, KCNQ5, ANPEP, EGFR, PYGB, PCNP, CDH13, PYGL, ADGRL4, KMT2A, UCN, PTGER4, HYLS1,
NTPCR, PYGM, EMCN, SREBF2, CTF1, TRPV1, ENTPD8, CCR5, RAC2, CTSB, HAND1, ITPR1, EFS, HRAS, ARHGEF1, CD55, SAA2, COX5A, NOG, COL1A1, PRAC1, IL18, PTPN1, SUCLG2, RAPGEF2,
SLC12A1, KLK1, CYP20A1, CPB1, HADHA, TGFB3, CD59, PLA2G10, LAX1, KCNJ11, LYZ, UBR5, TNXB, TNXA, MTHFR, CLCN3, GHRL, AR, PFN1, SERPINE2, GRK2, LAP3, SELL, HEY1, ARSB,
RBPJ, MED13L, XDH, CASP8, NELFA, ARRB2, SDHAF2, EFNB2, GRB2, LMO2, IGHV3-11, IGF2, FUT2, IKBKB, MAOA, PLCG1, CS, NTSR1, NKX2-5, ATP6AP2, AHR, NR1H3, CPN1, ELAVL1, ENTPD3,
GPER1, DXO, ABCC8, S1PR3, NLRP12, ARRB1, SMAD4, CD40, PRB3, GSN, CXCR6, BCL2L1, RARRES2, SAR1A, SECISBP2, LIPG, CDKN2B, CYP1B1, ADRB3, PTPA, VDR, CTSA, PDE3B, CNR2, BSG,
CP, APOF, DBH, GCLC, SLC6A7, HAND2, MCM8, NRP1, SOX18, ADAM17, TIE1, SP1, HDX, SGSM3, CXCL12, RYR1, FLNA, FST, AGTRAP, KLF6, MAPK1, NFAT5, CASP9, MPST, IL12B,
PTPN12, ENO2, MMP8, MYH6, STAT1, TH, IL1RN, PKN1, BMPER, FKBP1A, MYH9, PXDN, RB1, LRP5, FBXL20, ARHGDIA, EIF2AK3, S1PR1, FDFT1, IRX2-DT, CTSL, GJC1, FASLG, SAMD1, CNR1,
UCP1, HDC, IL4, ISL1, KLF5, AMY2A, STIM1, EPHX2, HSD11B2, FBLN2, PER1, POR, CNOT2, MON1A, GAS6, CX3CR1, RTKN, OSM, MYD88, HAS2, PROC, GPR4, PDE1C, CTSC, ATP11A,
C5AR1, APOC1, LGALS7, NPB, RAP2B, BLVRA, P4HB, RAB1B, ITGB8, KCNA2, RHOB, SLC6A1, ARF3, MMUT, PTPRN2, ITGB6, HDGF, MEOX2, HTR3A, FHL1, PPARD, BCHE, RCHY1, RYR2, PPT1,
ANXA2, CYP1A1, RGS3, PCDH8, NALF2, ACKR5, CX3CL1, CDKN1B, MFAP5, NQO1, IBSP, SAA4, ATP2A3, PEX1, GPR180, MFAP4, CCDC27, HSPA12B, ITGB2, SPEG, SLC25A16, RGS2, ABCG5, GALNS, PDGFC,
HNRNPK, P2RX1, LARGE1, GSTM2, PLCD1, PINX1, DPAGT1, ITGB7, KANSL1, LEPR, OR10K2, PPIA, GHSR, CREB1, FOXO1, GAR1, AACS, GZMM, CAST, AFG2A, FGFR2, DLL1, NGF, ORAI1, TNFRSF1A,
TBX5, BAK1, DLL4, VIP, BRINP3, ITGB4, THOP1, FDPS, HOXA1, SERPINA4, CHGA, RGS1, WT1, MAOB, CTSG, PLGLB1, TNFRSF1B, SERPINB1, CYP27A1, HMOX2, NFATC1, LPP, NPS, SCARF1, DPP4,
ADM2, PIR, CCL13, SP7, MNX1, LPAR4, MSN, EDN2, ETS1, TRPC7, FBXO17, ACHE, FKBP2, ACO2, TRPC5, SORD, POSTN, SPR, PRELID2, LDB3, ITGBL1, ITGAV, GLRX, SERPINH1, S100A12,
LUM, AGTR2, CD79A, PIDD1, ARID5A, OR10K1, HAT1, DUSP1, ID3, TERF2, SOST, CCL5, NOTCH4, HGS, TSKU, P2RY13, CSF2, MARK3, PAK1, TGS1, TNFRSF12A, SYK, LRRC3, PER2, GNA15,
ACAT1, PDZK1IP1, MAP2K3, SLC29A2, PKD1, CMKLR1, KCNN4, PRKCA, TRIM37, CTSK, GNA11, SPARCL1, ACAN, AK6, CAMK2G, EEF1A1, S100A9, PNMA2, HK1, NDST1, NAA10, PPIG, TEF, HPSE, CDK5RAP3,
MEIS1, TXNIP, ASS1, CASQ2, UGP2, ATR, ERG, TNFSF10, IRF6, OIT3, SOX9, CTNNBIP1, ALOX15, MDK, METAP2, NR1H4, PTOV1, SMOX, SHH, PTPRD, GLI1, CAMKK2, CYSLTR2, ZMPSTE24, F10,
MRAP, NR1I2, PDK2, MED13, ADAMTS13, PIK3CD, PRR11, CD46, ADRA2A, BCL2, ARPP21, NFATC3, SPTLC3, DHFR, GPX3, MYL2, HAS3, NFKBIB, RELA, IGFBP3, SLC2A1, ITGB1, MGAT4C, BMP7, UBE2V2,
FOXRED1, VPS13D, HLA-B, SIRPA, PTGER3, RASL11B, PDE2A, CASR, TCTN1, CNN3, SLC25A37, ZHX2, MYL12B, OXA1L, IL17A, IFT27, PTGES, PGC, IDS, TTR, PRDM6, FBL, HMGA2, ZNF699, GPR68,
SLC24A4, GSK3B, SPTLC2, EPHB4, TRPV4, CD163, KALRN, ITGA4, AAMP, IRS2, VEGFC, KLKB1, HRH2, CES3, NOTCH3, SLC7A4, LIAS, CPLX4, PDHX, MMD, IRF1, TFRC, ACSS2, LMNA, PGM5,
ACTG2, MARCKS, LDHA, SLC6A11, GATA6, CCDC3, PTK2B, ELK3, NOXA1, GATA4, IGFBP5, ZFAND3, CDC42, HMGB1, NCEH1, CHRD, CAPN6, LAMB2, HBD, S100A1, NONO, GSS, DMD, BMPR2, EEF1A1P6,
ICAM2, ITLN1, DGKE, PTGFR, AFAP1, NPR2, AFAP1L1, KCNQ4, AFAP1L2, CRHR2, CTTN, SKI, LSM1, ARHGAP35, ORAI2, NDRG4, SLC9B2, MOSPD3, CREG1, STIM2, CIB1, HOXA6, P4HA1, UTRN, P4HA2,
HOXA4, CRHR1, XPNPEP3, MAP3K9, SELENOT, DGKA, FANCL, SUPT20H, RHOBTB1, S100A11, PURB, XPNPEP2, SARDH, GRK4, C12orf57, UCN3, SORL1, CPA2, ZYX, CRH, SVIL, CDX1, ST20, MTX1, GPR79P,
S100A4, HADHB, PI3, CDX4, HOXD9, ATP5PF, CCDC80, STC2, MYEF2, ORAI3, DGKZ, CA4, USF2, TACC3, TPM4, ERP29, ELL, HOXA9, MYO1C, CAV2, HSPH1, RALB, SLC36A1, SEC14L2, AMOTL1,
PLD2, PNPLA2, ANGPTL6, RALGDS, BCAT1, AASDHPPT, MMEL1, MS4A1, S100A6, ATP2C1, CDK2AP1, IFITM3, GGTA1P, PLOD2, AMOT, GIT1, PPIL1, GNB1, HBS1L, ATF1, DRD3, CRK, TERF2IP, KAT5, GRAP2,
IGBP1, C19orf48P, TRAF2, INPP1, CTSV, GRP, PFKM, CAMK1G, MMP26, TRPM4, GMNN, CACNA1H, GSTP1, ADRA2B, MMP10, CPM, NRP2, ARL5B, NTS, UCN2, ARHGEF26, IDI1, YY1, ATG9A, GDF2,
C1GALT1C1, RANGAP1, SLC35G5, SLC35F2, AKT1S1, B3GAT3, TEAD4, HCN2, PPP1R1A, COL21A1, IGLV2-8, RECK, TNFRSF6B, XBP1, ZKSCAN1, ZNF266, FNDC1, RRAD, UBXN11, PPP2R2C, CARD14, PIGF, PRKD1, SYNE3, CHAC1,
TSC22D1, TIMM44, LARP6, HUNK, RHOT1, OSBP, ZNF23, ST14, ATF3, MARCHF6, ADK, ENTPD5, TDRD6, SHC2, MSMO1, PSMC2, AHNAK, PRSS23, GPR45, UGCG, MCAM, PFDN4, PAPPA, RIPK4, TCF21,
MEOX1, THBS3, NOX3, RYR3, PLA2G4A, GNGT2, DCP1A, FAM120A, PDCL2, INPP5J, MPZL1, FIS1, BACE2, PGAP3, TUBB2B, CMAS, BTG1, COL19A1, ITM2A, CROCC, NUS1, TCIM, NUDT6, AHCTF1, PDE4D,
GLO1, BIN3, NT5M, CD47, NCF4, MIR217, MLEC, MIR146A, LOXL4, SERPINA12, PLP2, CDH11, ADAMTS12, NAALAD2, KCNJ2, GFI1B, NTN1, SH3GL3, EIF3E, PTF1A, LACTB, ENOX1, PRP4K, PDGFD, HLA-DQB2,
FADS1, MMACHC, EREG, TLK1, RPS12, MRGPRD, FLT4, HSPA14, FMN1, LYST, CNOT7, KCNJ14, SAE1, STK4, HOXA3, RAET1E, CSGALNACT2, ZRANB2, AK1, BRAP, CAMK2A, KLK8, AGL, RAET1L, MAP4K5,
CIC, SLC29A1, HYOU1, STRN, PRKD3, DGKQ, ASCL1, CYP26B1, NAB2, DUSP16, BCAR1, PLK4, BTRC, NASP, LPXN, TIFA, MARCO, LAMA1, SLC20A1, SPPL2C, ATF2, NARS1, PSMA7, CHURC1, DROSHA,
FKBP3, PTP4A1, ACSM2A, SRRM1, PRDX5, DIO1, USE1, HDAC5, FHOD1, IGLV5-52, TBK1, PTGDR, PYCR1, ESM1, COASY, ARHGEF25, IL33, HLA-DOB, MAPK9, HSPA12A, MYBL2, BANP, SMOC2, CASC3, C1QA,
PKIG, OR4F29, SLC22A1, SAMD8, LAMB1, HAUS3, ARL4C, CPSF4, DENND2B, TRAF3, CTHRC1, OCLN, NEXN, AXL, CSRP2, E2F1, RAPGEF3, PLXNA2, CASS4, NR2F2, PLXNB2, IGFBP7, ATP1A1, CDC14A, CYP24A1,
PTK2, ETV6, TSN, CA5B, QRSL1, ELF4, SEMA3A, STC1, ANXA2R, AKAP5, ABCA5, HHAT, AKT3, NR4A1, SOCS3, ELP1, LAMP2, ZNF74, PRUNE2, SEMA3E, CXCR2, FOXD2, VASN, SMARCD1, IGLV3-10,
ZFP36, FYRD1, TBX20, RHOF, FRS2, SOX17, PSRC1, IL18BP, ADAM19, CBFA2T3, GCAT, RHOBTB2, TAFAZZIN, SPON1, CD164, PRIMA1, PDZK1, PIGT, PRSS30P, CPLX3, HLA-G, COL5A1, GEN1, TWIST1, PLXND1,
ARAP3, FH, SLC36A2, JKAMP, LAMC1, SOX8, EGFL7, KLK7, CSGALNACT1, ANGPTL3, HNRNPAB, FNTA, ATF5, PI15, FBLIM1, RUNX3, MYL1, NR5A1, LYPD1, ROBO4, CCL23, GAN, ENTPD2, STN1, PROX1,
PDIA2, CNTN6, LFNG, SSX2IP, NEDD8, GIPC1, WRN, VCX, CD86, UGT2B4, MAP3K7, VCX2, MERTK, APOH, UFD1, PRAMEF6, VCX3B, SLC5A1, SULF1, IFIT3, CTLA4, PLXNA1, VCX3A, CDK20, PODXL,
CHST11, CXCL3, IGHV1-2, CA10, CD248, JMJD6, EIF2B1, PON2, MPG, CC2D1A, MMP21, INA, GATM, APC2, MAPK11, POPDC1, B3GAT1, CRABP1, ARG2, MAEA, RAB28, ACTC1, RND1, MDH2, DRD2,
SMCP, PDS5B, CDK13, RGS18, APBB1, ECHS1, MDH1, EPAS1, HLA-E, PAX3, POMT2, NRG1, CHRM5, SLC25A20, SGCB, FLOT2, S100A5, ABCG8, AP1AR, DEFB105B, ACER3, ARAF, MTO1, OXTR, HSPB8,
RHOD, GET1, KCND2, NT5C2, AVEN, ACD, DAPP1, SCNN1B, RND3, ITGAL, ALOX5AP, CKLF, RAP1A, EPYC, HOXA5, IGKV1-17, NSF, VEGFD, TJP1, HOXC4, PRAMEF20, FKBP7, FKBP9, KLHL21, PBX3,
SMC1A, GLTP, ACSL1, IGLV5-48, FKBP6, FOXF2, C1orf174, LVRN, CRYM, ARTN, SHB, RGS8, LARGE2, P2RY12, NCR3, ACTN1, DAND5, APOA5, RPA3, ST18, SEMA3F, MASP2, NRG2, ADD1, CD80,
ABCA2, APLN, ARL2BP, IFITM2, RCN1, SIRT3, RHOQ, ADGRE1, CELA3B, PCSK6, APLP2, P2RY14, ASNS, SH2B3, ANGPTL1, LEMD1, MMP23B, EFNA1, ABCC3, PRLH, FYN, CLPS, RAG1, VCP, C1QTNF12,
PLEKHN1, SCNN1G, AGAP3, CELSR2, MAP3K10, FUT9, KCNB2, ASIC1, TPGS2, COX5B, IVD, ARF1, RLN1, RPS6, CXCL2, MYL11, LIN7A, PIK3R3, MVP, SGPL1, KCNJ12, SLC7A1, MT1G, RFK, PIM1,
CLK1, ALCAM, WNT7A, PHLDA1, MIRLET7D, LPCAT2, PKLR, NPC1, FOXO3, AVIL, GFI1, MPIG6B, KLK15, FICD, ITGA8, BCS1L, P4HTM, BCKDHB, PBX2, EEF2, LCN2, MTUS1, FOXO4, GLS2, RANBP3,
SPTA1, SNHG12, ULBP1, H3C13, H3C14, H3C15, PEX10, PRG4, AFDN, ASL, KLRD1, FLVCR2, PRDX1, GZMK, ID1, PPID, CACNA1G, ACVRL1, LYPLA1, SH3PXD2B, MYLIP, ARNT, NNMT, MMP24, NPY5R,
SLC10A2, CSNK2A1, GREM2, IRAK1, PLOD1, S100A10, GATA3, FUT5, CDKN3, NGB, CFD, FKBP10, CHD4, NPEPPS, FEN1, F13B, HLA-DPB1, HOXA10, AADACL3, CYS1, ARSH, WNT2, PDPN, LXN, APOD,
CABP1, HTR2C, SLC43A2, RDH11, NLN, RNASEL, MYB, STK10, SLC25A4, F11R, CARD8, HAX1, ARR3, CCR7, PTPRM, CSF1R, RPS2, ANO2, FRZB, BMP8B, PERP, PLCH2, HNRNPD, NCBP1, MIR214,
MSR1, EPS15, NAGA, EHD1, ALDH1A3, NPY2R, PBX1, BTC, PKM, GLA, ARHGAP1, STX11, PID1, HAS1, PON3, GRB14, TFPI2, COL9A3, CILK1

Set: aorta
The great arterial trunk that carries blood from the heart to be distributed by branch arteries through the body. (BRENDA Tissue and Enzyme Source Ontology, BTO_0000135)
